# ZFP37 (ZFP37 zinc finger protein)

Organism: Homo sapiens
Source: ChEA3 tissue library, colon
Content: genes co-expressed with the factor in samples of this tissue

Co-expressed genes (300):
CYP27C1 LGI1 SLC4A5 ZNF225 RFTN2 ZFP82 CLLU1 RILPL1 ZNF234 JAKMIP2 CA14 SLC35D4 SPAG17 ANGPT4 ANKFN1 RPH3A OR7A5 RP11-762H8.2 KCNH5 CASP14 USH2A CEP126 CACNB4 TMC2 GRM7
KCNA7 CTD-2369P2.10 ZNF530 SRD5A1 CFAP251 CDK4P1 RP4-673D20.3 RGSL1 INTS4P1 FGF13 COL28A1 ADAM29 ZNF285 GRM6 CTD-2554C21.2 IQCF3 AK7 LINC02898 PINLYP DRC3 TTC7B UNC13C KIR3DX1 CHRM5 BEND6
CHRNB4 NTRK3 ZMAT4 TOGARAM2 CDH18 TRDN HTRA4 ZNF780A ZNF667 MCF2L2 S100PBP EPPIN CIMIP5 RP11-444E17.6 CFAP107 ZNF559 MAGI2 CTCFL ABCA9 YWHAQP5 RP11-484L7.2 GABRA1 FBXW12 AC000367.1 LINC00933
METTL6 LCLAT1 TPTE2P2 RCN2 ZFP42 DENND2C SLC1A6 SLC4A1AP CTD-2062F14.2 CCDC169 CD300LD RP11-531F16.3 RP11-386I23.1 GPR137C MTCO3P21 OR11A1 RP11-453N18.1 RP11-203I2.2 CLEC1B MCOLN3 FBXO15 SLITRK5 COL19A1 HRH4 CTD-2206N4.4
PLA2G2C KIN AC008072.1 KCNV1 CFAP69 MAPDA ALG10B ZNF382 TCTN2 CFAP52 AMD1P4 OLAH TIGD1 CFAP221 WHAMMP2 ZNF610 TECRL WDR17 ZNF99 C2orf81 CPAMD8 TCAF2 CUBNP1 CSPG4P12 TMPRSS11B
TFAP4 SLC4A8 KCNJ14 FRMPD2 AP003068.18 CYB5R5 MPPED2 ZNF333 FOXL2NB CEP89 ERVW-1 CSMD3 NFX1 ADAMTS16 GALR1 SLC30A8 CNDP1 DNAL1 TPH2 AP002962.1 GLB1L3 CYP46A1 ZDHHC15 ZNF445 ZKSCAN3
CNGB1 TRAPPC3L CFAP61 DRC7 ZNF480 RP11-809N15.3 AP006285.1 AP006285.2 OPRM1 BTBD7P1 AMER3 CFAP74 RP11-346I3.2 PCDHA4 PUS7L PLA2G4D MTO1 KRTAP9-6 PATE4 C1orf146 FAM161A ADAM32 NXNL2 XRCC2 PDZD7
ACOXL LDHAL6A KIF6 ADCY2 RP11-365F18.3 CLN5 PGBD4 DYNAP LRRC2 KLRD1 RP11-241F15.3 ZNF37BP ADGRD2 KCNB1 TCTN1 PCDHA9 ZNF542P SEC14L3 SCD5 RP11-362F19.2 FAM151B CIROZ GVQW1 ZNF527 SCRG1
AKR1B15 ARMC3 SCN3B RPS4XP5 KCNMB3 STK33 CCDC144A RABEPK PLEKHD1 HECW1 RP11-294O2.1 RP11-77H9.1 PGBD2 TEX35 B3GAT1 NEK5 OLA1P3 TET1P1 ZNF37A AC007040.11 CDC20B EFCAB6 RP11-99A14.1 USP26 USHBP1
ZNF419 ITPRIPL1 CA6 ZCWPW2 CORIN SPTLC3 POU5F2 HTN1 HNRNPA1P54 C16orf82 AL365202.1 ZNF169 TRPM8 CACNA1A SLC47A1 LDHAL6CP INTU NOPCHAP1 SLC22A25 CDH12 SNTN RP11-358L22.2 NPHP1 CCDC122 UNC45B
FRRS1L TTC34 TBC1D7 SPATA6L PKD1L2 BEST3 MORN3 FAM228B CEP41 ZNF430 AGBL1 MLANA BPIFC AC008132.13 GABRR3 RP11-402K9.1 SLC16A10 SULT1C5P BNIP3P37 RP11-526D8.7 NEGR1 TRIM49 KLF8 SEPTIN14 FGD5P1
ANKRD20A3P RPGRIP1L ZC3H11D CCDC38 STKLD1 RIPPLY3 RP11-9J18.1 RP5-1000K24.2 KAT7 SLC36A3 ZNHIT3 LUZP2 CYP4F8 ZNF385D ZNF626 A2ML1 ATP5F1AP10 TMEM213 GRK7 CCDC30 RP11-574M7.1 ABRAXAS1 FAM227A STMP1 PPP5D1P
